microRNA set: ATG14
Species: Homo sapiens
Database: miEAA, miRTarBase mature

microRNAs (39):
hsa-miR-20b-5p, hsa-miR-2278, hsa-miR-4772-3p, hsa-miR-497-5p, hsa-miR-15a-5p, hsa-miR-548p, hsa-miR-6791-3p, hsa-miR-15b-5p, hsa-miR-20a-5p, hsa-miR-6829-3p, hsa-miR-103a-3p, hsa-miR-17-5p, hsa-miR-5001-3p, hsa-miR-6778-3p, hsa-miR-107, hsa-miR-424-5p, hsa-miR-195-5p, hsa-miR-498-5p, hsa-miR-4783-3p, hsa-miR-6838-5p, hsa-miR-6836-3p, hsa-miR-106b-5p, hsa-miR-1307-3p, hsa-miR-519d-3p, hsa-miR-6741-3p,
hsa-miR-3163, hsa-miR-671-3p, hsa-miR-6501-3p, hsa-miR-19b-3p, hsa-miR-4638-5p, hsa-miR-1304-3p, hsa-miR-6890-3p, hsa-miR-545-3p, hsa-miR-19a-3p, hsa-miR-152-3p, hsa-miR-4468, hsa-miR-6082, hsa-miR-93-5p, hsa-miR-16-5p
